# miR-199-3p (seed CAGUAGU)

Organism: Homo sapiens
Source: TargetScanHuman 8.0
Method: default predictions from seed matches in 3' UTRs; a lower score predicts stronger repression

Members: hsa-miR-199a-3p ACAGUAGUCUGCACAUUGGUUA; hsa-miR-199b-3p ACAGUAGUCUGCACAUUGGUUA; hsa-miR-3129-5p GCAGUAGUGUAGAGAUUGGUUU

Cumulative weighted context++ score -0.4 or lower (85):
SAMD12 GREM1 SNN PPP2R2A SERPINE2 CDK17 NID2 PON2 PAWR CDK7 FUBP1 TFAM GNA12 CHRM3 SLC49A4 ITPK1 NLK CFL2 KTN1 CEP85L C9orf40 SEC16B CSRP2 CELSR2 CD151
CXCL11 AK4 SOWAHC CELF2 PAK4 KDM6A MEDAG GRK3 CBLB COL4A5 SDC2 VAMP3 FXR1 DEPDC1B NOVA1 CD2AP PIK3CB LPAR4 FAM199X SLC39A10 KLHL3 PHYHIPL ITGB8 CREBZF UPRT
LLGL2 UBE2W KLF13 SINHCAF ZBTB18 RNF14 CNEP1R1 CYB5R4 ADAMTSL3 ZHX1 PLEKHA3 LCOR CNIH2 DPF3 RPS6KA6 BCAR3 CISD2 COPS2 RORB ADAMTS3 GNPTAB TMSB4X SCD CNOT7 KIAA0319L
G3BP2 PIGB RNGTT ARL15 PNRC1 PPP2R5E QKI MCFD2 MAP3K4 FGF7

Score from -0.4 to -0.2 (194):
ABCA1, ABHD4, AC073610.5, ACER2, ACOX1, ACVR1C, ACVR2A, ADAM10, ADRB1, AEBP2, ALX4, ANKRD17, ANKRD44, AP3B1, APLP2, AREL1, ARHGEF3, ARID4B, ATAD1, ATF7IP, BEND7, BRWD3, C1orf21, C9orf72, CABLES1,
CAD, CALD1, CALU, CBLL1, CCDC144A, CCDC85C, CCDC88A, CD44, CDK5R1, CELF1, CHAD, CHP1, CHSY3, CITED2, CMIP, CPEB4, CTNNA2, CXXC5, CYRIB, DCBLD2, DDHD1, DDIT4, DLL4, DLX2, DNAAF9,
DNMT3A, DTNA, DUSP5, EDEM3, EGR1, ENOX2, ERBB4, ESRP1, EXOC6B, FAM133A, FAM180A, FBXO28, FGF16, FLRT3, FN1, FOS, FOXQ1, FRY, GAN, GCNT2, GOLGA4, GPBP1L1, HACE1, HHIPL1, HIPK3,
IFFO2, IKZF4, IL13RA1, IPPK, IQGAP2, ITGA1, ITGA3, ITGA6, ITGA8, KATNBL1, KCTD16, KDM3A, LIN28B, LIN54, LMO3, LRRC1, MAGT1, MAP3K5, MAPK8, MARS2, MBNL1, MDGA2, MED12L, MEIS2, MFSD6,
MMP24, MOGS, MPP7, MTOR, MVB12B, MYO10, NACC1, NACC2, NECTIN3, NEDD4, NET1, NFIA, NRIP1, NUTF2, PALD1, PAQR3, PCGF5, PDE4B, PDE7A, PDE7B, PDE8A, PDGFRA, PDS5A, PHF6, PHLPP2,
PLAG1, PLCB1, PLEKHH1, PPM1B, PPP4R2, PRKCE, PSD2, PTAR1, PTPN3, PTPRU, PTPRZ1, PXN, RABGAP1, RAP2A, RAPGEF4, RB1, RBM47, RFX3, RPAP3, RUNX1, SECISBP2L, SEMA3A, SLC20A2, SLC24A2, SLC33A1,
SLC38A1, SLITRK6, SMARCC2, SMOC1, SP1, SRR, ST6GAL2, ST8SIA4, STC2, STIM2, STK11, STRIP2, SUMO3, TAB2, TACC2, TANC1, TAOK1, TGIF2, TMEM106B, TMEM170A, TMEM184C, TMEM62, TNIK, TRA2B, TSLIG2,
TSPAN3, TUBGCP3, TXLNG, UCK2, UXS1, VLDLR, WAPL, WDR47, WHAMM, WNT9A, YAP1, YWHAE, YWHAG, YWHAZ, ZBTB43, ZEB1, ZHX2, ZKSCAN1, ZNF217

Score weaker than -0.2, or not scored (195):
ABL2, ACVR2B, ADARB1, ADD3, ANKRD13C, ANKRD52, ANOS1, ARHGAP20, ARHGEF12, ARHGEF2, ARMC8, ASB14, ASTN1, ATAD2B, ATF6, ATP1B4, ATRX, ATXN7L1, B3GAT2, BAZ2A, BBX, BTN3A2, C6orf62, C8orf44-SGK3, CA5B,
CAV2, CC2D1B, CDC42EP3, CDC42SE1, CECR2, CELF5, CERS1, CHMP5, COL12A1, COL19A1, CREBRF, CRIM1, CSNK1A1, CXADR, DAZAP1, DCP2, DDI2, DDR2, DIO2, DSTYK, EBF1, EHD3, ELAVL2, EMC1, EML4,
EPAS1, EPG5, ETNK1, F9, FAM53B, FAT3, FBXW11, FGF2, FGL2, FIGN, FOXP1, FRMD4B, FUT9, GFPT2, GGNBP2, GNAS, GOLIM4, GREB1L, HIC2, HNMT, HOXA9, IGF1, INO80D, IREB2, ITPKC,
KCMF1, KDM4B, KDM5A, KLF12, KLF7, KMT2A, KPNA6, LEPROTL1, LMAN2, LONRF3, LOX, LRP2, LZTS3, MAP3K2, MAPRE1, MECP2, MEF2C, MFN1, MKRN1, MLLT6, MMAB, MMP16, MON2, MSH6, MYO5B,
NAA25, NAP1L1, NAV3, NCOA1, NDE1, NDUFB9, NOL7, NR6A1, NRDC, NRF1, NUFIP2, NUP155, OXSR1, PCBP4, PCDH17, PEX13, PGRMC2, PHPT1, PLCE1, PLPP3, PLXDC2, POU2F1, PPARGC1B, PPP1R9A, PRDM16,
PTPRF, PTPRG, PURA, PURG, RABEP1, RAPH1, RCOR1, REPS2, RFX7, RNF216, RORA, RP1-170O19.20, RP11-644F5.10, RREB1, RUNDC1, SBNO1, SCAI, SCUBE3, SESN3, SETD6, SGK3, SH3GLB1, SH3PXD2A, SIK2, SLC23A2,
SLC30A1, SLC45A4, SLC7A1, SLC7A11, SOCS7, SOX5, SP6, STIMATE, STX11, SUZ12, SYPL1, TAB3, TACC1, TBC1D4, TEAD1, THRA, THRB, TIA1, TLE2, TMED5, TMEM200B, TMEM33, TMEM87A, TPPP, TRIM13,
TRIM71, TSPAN14, TULP4, TWIST1, UBE2H, UBE2J1, UBE2R2, UNKL, USP37, USP6, USP9X, VANGL1, VGLL4, WNK1, ZBTB10, ZBTB20, ZBTB4, ZNF703, ZNF710, ZNF740
